# positive regulation of epithelial cell migration (GO:0010634)

Organism: Homo sapiens
Source: miEAA, GO Annotations mature

microRNAs (2):
- hsa-miR-221-3p
- hsa-miR-222-3p
